Organism: Saccharomyces cerevisiae S288C
Source: Gene Ontology annotations
Aspect: molecular function
Evidence codes: IEA electronic annotation

Genes annotated directly (2):
- ARG3 (ornithine carbamoyltransferase): enables, IEA
- URA2 (bifunctional carbamoylphosphate synthetase/aspartate transcarbamylase): enables, IEA

Further genes annotated to more specific terms (3):
- ARO7 (chorismate mutase ARO7)
- VSB1 (Vsb1p)
- PIB2 (Pib2p)

GO term: amino acid binding
Binding to an amino acid, organic acids containing one or more amino substituents.
Identifier: GO:0016597
Parent terms: is a binding
Child terms with annotated genes: arginine binding (1); L-tyrosine binding (1); tryptophan binding (1); L-cysteine binding (1)
